Organism: Mus musculus
Source: miEAA, GO Annotations indirect mature

microRNAs (13):
- mmu-miR-669m-3p
- mmu-miR-804
- mmu-miR-292a-5p
- mmu-miR-706
- mmu-miR-1195
- mmu-miR-290a-5p
- mmu-miR-3089-5p
- mmu-miR-339-5p
- mmu-miR-665-3p
- mmu-miR-467f
- mmu-miR-10a-5p
- mmu-miR-3082-5p
- mmu-miR-10b-5p

microRNA set: negative regulation of interleukin-4-mediated signaling pathway (GO:1902215)
